Organism: Rattus norvegicus
Source: miEAA, GO Annotations indirect mature

microRNAs (1):
rno-miR-182

microRNA set: granulocyte differentiation (GO:0030851)
